# regulation of heart rate by chemical signal (GO:0003062)

Organism: Mus musculus
Source: miEAA, GO Annotations indirect mature

microRNAs (3):
mmu-miR-329-3p, mmu-miR-362-3p, mmu-miR-466q
